iModulon: SG_3 iModulon
Species: Mycobacterium tuberculosis H37Rv
Database: iModulonDB, dataset modulome
Function: Single Gene iModulon 3
Category: Single Gene
Overlap with the known regulon: precision 0%, recall 0%
Method: independent component analysis of an RNA expression compendium
Expression variance explained: 0.21%

Member genes:
- Rv0603: hypothetical protein
- Rv0793: monooxygenase [Function unknown]
- Rv0887c: hypothetical protein [Function unknown]
- Rv1051c: hypothetical protein [Transcription]
- Rv2224d: hypothetical protein [Lipid transport and metabolism]
- Rv2614A: hypothetical protein
- Rv3638: transposase [Replication, recombination and repair]
- PE_PGRS61 (Rv3653): PE-PGRS family-related protein PE_PGRS61
- Rv3656c: hypothetical protein [Function unknown]
